Organism: Mus musculus
Source: MSigDB 2026.2.Mm, GO molecular function

Members (7):
- Atox1 (antioxidant 1 copper chaperone)
- Atp7a (ATPase, copper transporting, alpha polypeptide)
- Ccs (copper chaperone for superoxide dismutase)
- Cox11 (cytochrome c oxidase assembly protein 11, copper chaperone)
- Cox17 (cytochrome c oxidase assembly protein 17, copper chaperone)
- Park7 (Parkinson disease (autosomal recessive, early onset) 7)
- Sco2 (SCO2 cytochrome c oxidase assembly protein)

Gene set: GOMF_COPPER_CHAPERONE_ACTIVITY
copper chaperone activity
Exact source: GO:0016531
